negative regulation of smooth muscle cell differentiation
Danio rerio, Gene Ontology annotations

Any process that stops, prevents, or reduces the frequency, rate or extent of smooth muscle cell differentiation.

Identifier: GO:0051151
Synonyms: down regulation of smooth muscle cell differentiation; down-regulation of smooth muscle cell differentiation; downregulation of smooth muscle cell differentiation
Parent terms: is a negative regulation of muscle cell differentiation; is a regulation of smooth muscle cell differentiation
Regulates: negatively regulates smooth muscle cell differentiation
Aspect: biological process
Evidence codes: IBA biological aspect of ancestor

Genes annotated directly (1):
- rbpms2a (RNA binding protein, mRNA processing factor 2a): involved in, IBA
